Set: Brimonidine
Species: Homo sapiens
Database: Enrichr library MAGMA Drugs and Diseases
Set type: genes mapped to variants associated with a trait
Resource: https://github.com/nybell/drugsets/tree/main/DATA/GENESETS

Genes (9):
- ADRA2A (adrenoceptor alpha 2A)
- KDM4E (lysine demethylase 4E)
- VDR (vitamin D receptor)
- EHMT2 (euchromatic histone lysine methyltransferase 2)
- RGS4 (regulator of G protein signaling 4)
- ADRA2B (adrenoceptor alpha 2B)
- HPGD (15-hydroxyprostaglandin dehydrogenase)
- ALDH1A1 (aldehyde dehydrogenase 1 family member A1)
- ADRA2C (adrenoceptor alpha 2C)
